Organism: Homo sapiens
Source: Enrichr library Orphanet Augmented 2021
Set type: genes associated with a disease
Resource: http://www.orphadata.org/

Genes (101):
- ACTN1 (actinin alpha 1)
- ADAM9 (ADAM metallopeptidase domain 9)
- ANGPTL4 (angiopoietin like 4)
- ANKRD1 (ankyrin repeat domain 1)
- ANXA2 (annexin A2)
- AOX1 (aldehyde oxidase 1)
- APCDD1L (APC down-regulated 1 like)
- ARSI (arylsulfatase family member I)
- ARSJ (arylsulfatase family member J)
- AXL (AXL receptor tyrosine kinase)
- BCAR3 (BCAR3 adaptor protein, NSP family member)
- BMP1 (bone morphogenetic protein 1)
- CALU (calumenin)
- CAV1 (caveolin 1)
- CAV2 (caveolin 2)
- CAVIN1 (caveolae associated protein 1)
- CAVIN3 (caveolae associated protein 3)
- CCN1 (cellular communication network factor 1)
- CCN2 (cellular communication network factor 2)
- CD109 (CD109 molecule)
- CD151 (CD151 molecule (Raph blood group))
- CD59 (CD59 molecule (CD59 blood group))
- COL12A1 (collagen type XII alpha 1 chain)
- COL4A2 (collagen type IV alpha 2 chain)
- COL8A1 (collagen type VIII alpha 1 chain)
- CRIM1 (cysteine rich transmembrane BMP regulator 1)
- DCBLD2 (discoidin, CUB and LCCL domain containing 2)
- DKK1 (dickkopf Wnt signaling pathway inhibitor 1)
- ECM1 (extracellular matrix protein 1)
- EHD2 (EH domain containing 2)
- EMP1 (epithelial membrane protein 1)
- EPHA2 (EPH receptor A2)
- EVA1A (eva-1 homolog A, regulator of programmed cell death)
- EXT1 (exostosin glycosyltransferase 1)
- FAM114A1 (family with sequence similarity 114 member A1)
- FAP (fibroblast activation protein alpha)
- FBLIM1 (filamin binding LIM protein 1)
- FHL2 (four and a half LIM domains 2)
- FN1 (fibronectin 1)
- FOSL1 (FOS like 1, AP-1 transcription factor subunit)
- FOXC2 (forkhead box C2)
- FOXL1 (forkhead box L1)
- FRMD6 (FERM domain containing 6)
- FST (follistatin)
- GPX8 (glutathione peroxidase 8 (putative))
- HRH1 (histamine receptor H1)
- IGFBP6 (insulin like growth factor binding protein 6)
- IL6 (interleukin 6)
- INHBA (inhibin subunit beta A)
- ITGA3 (integrin subunit alpha 3)
- ITGB1 (integrin subunit beta 1)
- ITGB5 (integrin subunit beta 5)
- ITGBL1 (integrin subunit beta like 1)
- LMNA (lamin A/C)
- LOX (lysyl oxidase)
- LOXL2 (lysyl oxidase like 2)
- LTBP2 (latent transforming growth factor beta binding protein 2)
- MMP1 (matrix metallopeptidase 1)
- MMP14 (matrix metallopeptidase 14)
- MMP2 (matrix metallopeptidase 2)
- MT2A (metallothionein 2A)
- MYOF (myoferlin)
- NGF (nerve growth factor)
- NNMT (nicotinamide N-methyltransferase)
- NRP1 (neuropilin 1)
- NT5E (5'-nucleotidase ecto)
- OSMR (oncostatin M receptor)
- P4HA2 (prolyl 4-hydroxylase subunit alpha 2)
- P4HA3 (prolyl 4-hydroxylase subunit alpha 3)
- PHLDA1 (pleckstrin homology like domain family A member 1)
- PLAU (plasminogen activator, urokinase)
- PLOD1 (procollagen-lysine,2-oxoglutarate 5-dioxygenase 1)
- PLOD2 (procollagen-lysine,2-oxoglutarate 5-dioxygenase 2)
- PROCR (protein C receptor)
- PXDC1 (PX domain containing 1)
- RND3 (Rho family GTPase 3)
- RPSAP52 (ribosomal protein SA pseudogene 52)
- S100A16 (S100 calcium binding protein A16)
- S100A3 (S100 calcium binding protein A3)
- SERPINE1 (serpin family E member 1)
- SERPINH1 (serpin family H member 1)
- SHC1 (SHC adaptor protein 1)
- SNAI2 (snail family transcriptional repressor 2)
- SPOCD1 (SPOC domain containing 1)
- SRPX (sushi repeat containing protein X-linked)
- SRPX2 (sushi repeat containing protein X-linked 2)
- SYDE1 (synapse defective Rho GTPase activating protein 1)
- SYNC (syncoilin, intermediate filament protein)
- TFPI2 (tissue factor pathway inhibitor 2)
- TGFB1I1 (transforming growth factor beta 1 induced transcript 1)
- TGFBI (transforming growth factor beta induced)
- TGM2 (transglutaminase 2)
- THBS1 (thrombospondin 1)
- TIMP1 (TIMP metallopeptidase inhibitor 1)
- TM4SF1 (transmembrane 4 L six family member 1)
- TNFRSF12A (TNF receptor superfamily member 12A)
- TPM4 (tropomyosin 4)
- TRAM2 (translocation associated membrane protein 2)
- TUBB6 (tubulin beta 6 class V)
- VEGFC (vascular endothelial growth factor C)
- WWTR1 (WW domain containing transcription regulator 1)

Gene set: Congenital plasminogen activator inhibitor type 1 deficiency ORPHA:465
